# protein C inhibitor-coagulation factor V complex

Organism: Homo sapiens
Source: Gene Ontology annotations
Aspect: cellular component
Evidence codes: IDA direct assay

A heterodimeric protein complex that contains protein C inhibitor (SERPINA5) and coagulation factor V (F5); formation of the complex inhibits the serine protease activity of coagulation factor V.

Genes annotated directly (1):
- SERPINA5 (serpin family A member 5): part of, IDA PMID:6323392

Identifier: GO:0097181
Synonyms: PCI-coagulation factor V complex; plasma serine protease inhibitor-coagulation factor V complex; protein C inhibitor-F5 complex; serpin A5-coagulation factor V complex; SERPINA5-coagulation factor V complex
Parent terms: is a serine protease inhibitor complex
